MXD4 (MAX dimerization protein 4) (part 1 of 2)
Homo sapiens, TFLink, small- and large-scale evidence

Targets (5804):
AAAS, AADAT, AAGAB, AAK1, AARS1, AARS2, AARSD1, AASDH, AATF, ABCA3, ABCB10, ABCB4, ABCB7, ABCB9, ABCC1, ABCC10, ABCC11, ABCC12, ABCD1, ABCD4, ABCE1, ABCF1, ABCF2, ABCG2, ABHD10,
ABHD13, ABHD14A, ABHD14A-ACY1, ABHD14B, ABHD16A, ABHD18, ABHD3, ABHD6, ABHD8, ABI1, ABITRAM, ABL2, ABLIM1, ABLIM3, ABRAXAS1, ABT1, ABTB1, ABTB3, ACAA1, ACAD8, ACAD9, ACADS, ACADSB, ACADVL, ACAP3,
ACAT1, ACAT2, ACBD4, ACBD5, ACBD7, ACE2, ACO2, ACOT13, ACOT8, ACOX1, ACOX3, ACP1, ACP2, ACSF3, ACSL3, ACSL4, ACSL6, ACSM1, ACSS2, ACSS3, ACTB, ACTG1, ACTL6B, ACTMAP, ACTN1,
ACTN4, ACTR3, ACTR3C, ACTR5, ACTR6, ACTR8, ACY1, ACYP2, ADAM17, ADAM22, ADAM29, ADAM9, ADAMTS17, ADAMTS6, ADAP1, ADAP2, ADAR, ADAT1, ADAT2, ADCK5, ADGRA3, ADGRB3, ADGRE3, ADGRG6, ADH5,
ADH6, ADHFE1, ADIPOR2, ADISSP, ADK, ADNP, ADORA2A, ADPGK, ADPRHL1, ADPRS, ADRA1D, ADRM1, ADSL, ADSS1, ADSS2, AEBP2, AEN, AFG3L2, AFMID, AGAP1, AGAP3, AGFG1, AGFG2, AGK, AGL,
AGMAT, AGO2, AGO3, AGPS, AGT, AGXT, AHCY, AHCYL1, AHI1, AHNAK, AHSG, AIFM2, AIMP2, AIRIM, AK4, AK6, AKAIN1, AKAP10, AKAP11, AKAP9, AKIRIN1, AKR1A1, AKR1B1, AKR1C1, AKT1S1,
ALAD, ALCAM, ALDH18A1, ALDH1B1, ALDH2, ALDH3A2, ALDH3B1, ALDH4A1, ALDOA, ALDOC, ALG1, ALG10, ALG3, ALG5, ALG6, ALG8, ALG9, ALKBH1, ALKBH2, ALKBH4, ALKBH5, ALKBH6, ALKBH8, ALMS1, ALYREF,
AMBP, AMBRA1, AMDHD1, AMER3, AMFR, AMIGO1, AMMECR1L, AMOTL2, AMPD2, AMPD3, AMZ2, ANAPC10, ANAPC11, ANAPC16, ANAPC2, ANAPC7, ANG, ANGEL1, ANGEL2, ANGPTL8, ANKAR, ANKEF1, ANKHD1, ANKIB1, ANKMY1,
ANKMY2, ANKRA2, ANKRD16, ANKRD17, ANKRD20A3P, ANKRD20A4P, ANKRD23, ANKRD24, ANKRD36, ANKRD36B, ANKRD36C, ANKRD37, ANKRD39, ANKRD40, ANKRD42, ANKRD54, ANKS1A, ANKS3, ANKUB1, ANO6, ANO7, ANO9, ANP32A, ANP32B, ANPEP,
ANXA2, ANXA4, AOPEP, AOX1, AP1AR, AP1B1, AP1M1, AP1M2, AP1S1, AP2A2, AP2B1, AP2M1, AP3B2, AP3D1, AP3M1, AP3M2, AP3S1, AP3S2, AP4B1, AP4E1, AP4M1, AP5M1, AP5S1, AP5Z1, APAF1,
APBB2, APBB3, APEX1, API5, APIP, APMAP, APOA1, APOA2, APOB, APOBEC3C, APOBEC3D, APOC2, APOC4, APOL1, APOL2, APOL6, APOLD1, APOO, APP, APPBP2, APTX, AQR, ARAP1, ARB2A, AREG,
AREL1, ARF5, ARFGAP1, ARFGAP2, ARFGAP3, ARFGEF2, ARFIP2, ARFRP1, ARHGAP11A, ARHGAP11B, ARHGAP18, ARHGAP19, ARHGAP22, ARHGAP29, ARHGAP32, ARHGAP40, ARHGAP45, ARHGEF1, ARHGEF17, ARHGEF18, ARHGEF2, ARHGEF28, ARHGEF3, ARHGEF39, ARID1A,
ARID1B, ARID2, ARID3B, ARIH2, ARIH2OS, ARK2N, ARL14EP, ARL17A, ARL2BP, ARL3, ARL4A, ARL4D, ARL6IP1, ARMC10, ARMC2, ARMC6, ARMC7, ARMC9, ARMH3, ARPC1A, ARPC2, ARPC3, ARPC5L, ARPP19, ARRB2,
ARRDC1, ARRDC2, ARRDC3, ARSB, ARSG, ARSK, ART4, ASAP1, ASB1, ASB3, ASB6, ASB7, ASB8, ASCC1, ASCC2, ASDURF, ASF1B, ASGR1, ASH1L, ASIC3, ASL, ASMTL, ASNS, ASNSD1, ASPH,
ASPHD1, ASPM, ASPSCR1, ASS1, ASXL1, ASXL2, ATAD2, ATAD2B, ATAD3B, ATAD5, ATF4, ATF6, ATF7IP2, ATG12, ATG13, ATG14, ATG16L1, ATG4B, ATG5, ATIC, ATL1, ATM, ATMIN, ATN1, ATOSB,
ATP11B, ATP11C, ATP13A3, ATP13A4, ATP1A1, ATP23, ATP2B1, ATP5F1B, ATP5F1D, ATP5MC1, ATP5MC3, ATP5MJ, ATP5PB, ATP6V0A1, ATP6V0B, ATP6V0D1, ATP6V0E1, ATP6V0E2, ATP6V1B2, ATP6V1C1, ATP6V1G2, ATP6V1G2-DDX39B, ATP6V1H, ATP7A, ATPAF2,
ATPSCKMT, ATR, ATRIP, ATRN, ATRX, ATXN1L, ATXN2, ATXN2L, ATXN7, ATXN7L3, AUNIP, AUP1, AURKAIP1, AURKB, AVPI1, AXIN1, AXIN2, AZIN1, B2M, B3GAT3, B3GNT3, B4GALNT1, B4GALT2, B4GALT3, B4GALT4,
B4GALT5, B4GALT6, B9D1, BACE1, BAHCC1, BAIAP2, BAIAP3, BAK1, BAP1, BARD1, BARHL1, BATF2, BAZ2A, BBC3, BBOX1, BBS1, BBS12, BCAM, BCAP31, BCAR1, BCAR3, BCAS3, BCAT1, BCDIN3D, BCKDHA,
BCKDHB, BCKDK, BCL2L11, BCL2L12, BCL2L2, BCL7B, BCL7C, BCL9L, BCR, BCS1L, BECN1, BEND3, BET1L, BHLHA15, BHLHE40, BICD1, BICD2, BICDL1, BICRA, BICRAL, BID, BIN3, BIRC5, BKGD, BLM,
BLOC1S1, BLOC1S3, BLOC1S6, BLTP2, BMERB1, BMF, BMI1, BMP1, BMP4, BMPR1A, BMS1, BNIP1, BNIP2, BNIP3, BOD1, BOD1L1, BOK, BOLA3, BOP1, BORA, BORCS5, BORCS7, BORCS7-ASMT, BPNT2, BPTF,
BRCA1, BRCA2, BRD2, BRD3, BRD8, BRD9, BRF1, BRF2, BRI3BP, BRME1, BRMS1, BRSK1, BSCL2, BSG, BTAF1, BTBD1, BTBD10, BTBD3, BTBD7, BTD, BTF3L4, BTG3, BTK, BUB1, BUB1B,
BUD13, BUD23, BUD31, BYSL, BZW1, BZW2, C10orf143, C11orf52, C11orf68, C12orf57, C14orf93, C15orf40, C15orf61, C17orf67, C17orf75, C18orf32, C18orf54, C19orf12, C19orf25, C19orf38, C19orf47, C19orf48P, C19orf53, C1D, C1orf105,
C1orf122, C1orf159, C1orf174, C1orf198, C1orf210, C1orf35, C1orf53, C1QBP, C1QL1, C1QL4, C1S, C2, C22orf46P, C2CD2, C2CD2L, C2CD4A, C2orf76, C2orf78, C3orf52, C4BPB, C4orf46, C5orf24, C5orf34, C5orf63, C6orf120,
C6orf47, C6orf52, C6orf62, C7orf25, C8B, C8G, C8orf82, C9orf43, C9orf78, CA14, CA2, CA5A, CAAP1, CAB39, CAB39L, CABLES1, CABLES2, CABP1, CACNA1D, CACNA2D4, CACNB3, CACNG2, CACTIN, CACUL1, CAD,
CADM1, CADPS2, CAGE1, CALB1, CALCOCO1, CALD1, CALM1, CALM2, CALM3, CAMK1, CAMK2B, CAMK2D, CAMKK2, CAMLG, CAMSAP1, CAMSAP3, CAMTA1, CAMTA2, CANX, CAP2, CAPN10, CAPN15, CAPNS1, CAPRIN1, CAPRIN2,
CAPZA2, CAPZB, CARD10, CARD19, CARF, CARHSP1, CARINH, CARS1, CARS2, CASKIN2, CASP2, CASP3, CASP9, CASTOR3P, CASZ1, CATIP, CATSPERD, CATSPERG, CBFA2T2, CBLB, CBLN3, CBX2, CC2D1A, CC2D2B, CCAR1,
CCAR2, CCDC102A, CCDC102B, CCDC106, CCDC107, CCDC112, CCDC117, CCDC124, CCDC125, CCDC126, CCDC127, CCDC13, CCDC134, CCDC138, CCDC14, CCDC144NL, CCDC150, CCDC163, CCDC170, CCDC171, CCDC183, CCDC186, CCDC22, CCDC24, CCDC28A,
CCDC28A-AS1, CCDC34, CCDC38, CCDC40, CCDC47, CCDC51, CCDC57, CCDC59, CCDC6, CCDC61, CCDC68, CCDC7, CCDC71, CCDC77, CCDC83, CCDC86, CCDC88A, CCDC88B, CCDC9, CCDC92, CCDC97, CCDC9B, CCHCR1, CCL20, CCM2,
CCN2, CCNA2, CCNB1IP1, CCNB2, CCNC, CCND1, CCND3, CCNDBP1, CCNE2, CCNF, CCNH, CCNJ, CCNK, CCNL2, CCNP, CCNY, CCNYL1, CCP110, CCR10, CCS, CCT2, CCT5, CCT6A, CCT6B, CCT7,
CCZ1, CCZ1B, CD163L1, CD164, CD247, CD274, CD37, CD59, CD63, CD68, CD72, CDC14B, CDC16, CDC20, CDC23, CDC25A, CDC37, CDC37L1, CDC42, CDC42EP1, CDC42EP4, CDC42SE1, CDC45, CDC50A, CDC6,
CDC73, CDCA2, CDCA4, CDCA5, CDH15, CDH23, CDH24, CDHR2, CDIN1, CDIP1, CDIPT, CDK1, CDK11A, CDK12, CDK17, CDK19, CDK2AP2, CDK4, CDK5R1, CDK5RAP1, CDK6, CDK8, CDKAL1, CDKL1, CDKL3,
CDKN1A, CDKN2A, CDKN2AIP, CDKN2C, CDKN2D, CDKN3, CDNF, CDON, CDPF1, CDR2, CDT1, CDV3, CDYL, CEBPG, CEBPZ, CELSR1, CEMIP2, CEMP1, CENPA, CENPB, CENPBD1P, CENPC, CENPF, CENPH, CENPM,
CENPO, CENPP, CENPS, CENPS-CORT, CENPU, CENPW, CEP104, CEP112, CEP120, CEP135, CEP152, CEP170, CEP192, CEP290, CEP295, CEP350, CEP43, CEP44, CEP55, CEP57, CEP76, CEP83, CEP85L, CEP89, CEP95,
CEPT1, CERS4, CERS6, CES2, CETN3, CFAP119, CFAP184, CFAP20, CFAP206, CFAP263, CFAP298, CFAP298-TCP10L, CFAP410, CFAP43, CFAP52, CFAP57, CFAP61, CFAP69, CFAP74, CFAP96, CFAP97, CFAP99, CFL1, CFL2, CGRRF1,
CHAF1A, CHAMP1, CHCHD1, CHCHD2, CHCHD3, CHCHD6, CHCT1, CHD1L, CHD2, CHD6, CHD9, CHDH, CHEK1, CHEK2, CHFR, CHIT1, CHLSN, CHM, CHMP1B, CHMP2B, CHMP3, CHMP4B, CHN2, CHP1, CHPF2,
CHPT1, CHRAC1, CHST10, CHST13, CHST15, CHST8, CHTF18, CHTF8, CHUK, CIAO2A, CIAO2B, CIAO3, CIAPIN1, CIB4, CIBAR1, CIC, CILK1, CINP, CIP2A, CIRBP, CIRSR, CISD1, CISD3, CISH, CIT,
CITED2, CIZ1, CKAP2, CKAP2L, CKAP5, CKLF, CKLF-CMTM1, CKS1B, CLASRP, CLBA1, CLCN3, CLCN4, CLCN7, CLDN1, CLDN14, CLDN15, CLDN16, CLDN23, CLDN7, CLDND1, CLEC16A, CLHC1, CLIC1, CLIC3, CLINT1,
CLK2, CLK3, CLN6, CLN8, CLNS1A, CLOCK, CLP1, CLPB, CLPTM1L, CLPX, CLSPN, CLTC, CLTCL1, CLU, CLUH, CLUL1, CLYBL, CMC1, CMC2, CMIP, CMSS1, CMTM3, CMTM4, CMTM8, CMTR1,
CMTR2, CNBP, CNDP2, CNGA4, CNIH2, CNIH3, CNKSR3, CNN2, CNNM2, CNNM3, CNOT10, CNOT6, CNOT8, CNOT9, CNPY4, CNST, CNTD1, CNTNAP1, CNTRL, COA1, COA3, COA5, COA6, COA7, COG1,
COG2, COG4, COG6, COG8, COIL, COL19A1, COL1A1, COL9A3, COLEC11, COLGALT1, COMMD1, COMMD10, COMMD2, COMMD4, COMMD6, COMMD9, COMT, COPB1, COPE, COPG2, COPRS, COPS4, COPS5, COPS6, COPS7A,
COPS7B, COPS9, COQ10A, COQ4, COQ7, COQ8A, COQ8B, COQ9, CORO7, COX10, COX11, COX14, COX16, COX19, COX20, COX4I1, COX5A, COX7A2, COX7A2L, CPAP, CPD, CPE, CPEB2, CPED1, CPLANE2,
CPLX2, CPN2, CPNE8, CPOX, CPPED1, CPSF1, CPSF2, CPSF4, CPSF7, CPVL, CRACR2B, CRAMP1, CRBN, CREB3, CREB3L4, CREBBP, CREBL2, CREBRF, CRELD1, CRELD2, CRHR1, CRIM1, CRIPTO, CRISPLD2, CRK,
CRKL, CRLF3, CRLS1, CRNKL1, CROT, CRTC2, CRY1, CRY2, CRYBG1, CRYM, CRYZ, CRYZL1, CS, CSHL1, CSNK1E, CSNK1G2, CSPP1, CSRNP2, CSRP1, CSRP2, CSTB, CSTF3, CTBP1, CTCF, CTDNEP1,
CTDP1, CTDSP2, CTHRC1, CTIF, CTNNA1, CTNNB1, CTNNBIP1, CTNNBL1, CTNS, CTPS1, CTR9, CTSA, CTSB, CTSC, CTSD, CTSH, CTSV, CTU1, CTU2, CTXN2, CUEDC1, CUEDC2, CUL2, CUL3, CUL5,
CUL7, CUTA, CUX1, CWF19L1, CXCL12, CXorf58, CXXC1, CYB561A3, CYB561D1, CYB561D2, CYB5D2, CYB5R3, CYB5R4, CYB5R5, CYBA, CYBC1, CYC1, CYLD, CYP1A1, CYP24A1, CYP2W1, CYP39A1, CYREN, CYRIB, CYSTM1,
CYTH1, CYTH2, CZIB, DAAM1, DAG1, DAGLB, DALRD3, DAPK2, DAZAP1, DAZAP2, DBF4, DBF4B, DBI, DBN1, DBNL, DBP, DCAF1, DCAF11, DCAF12, DCAF13, DCAF16, DCAF17, DCAF4, DCAKD, DCK,
DCLRE1B, DCP1A, DCP1B, DCP2, DCPH1, DCTN5, DCUN1D3, DCUN1D4, DCUN1D5, DCXR, DDB1, DDC, DDI2, DDIAS, DDIT4, DDN, DDX10, DDX11, DDX18, DDX19A, DDX19B, DDX21, DDX25, DDX27, DDX31,
DDX39A, DDX41, DDX42, DDX46, DDX47, DDX49, DDX5, DDX50, DDX51, DDX55, DDX56, DDX6, DEAF1, DECR2, DEDD, DEK, DENND1B, DENND1C, DENND2B, DENND3, DENND4B, DENND6A, DENR, DEPDC1, DEPDC5,
DEPDC7, DEPTOR, DERL1, DERL2, DERPC, DEXI, DFFA, DFFB, DGAT1, DGAT2, DGCR8, DGKA, DGKE, DGKG, DGKZ, DGLUCY, DHCR24, DHCR7, DHDDS, DHFR, DHFR2, DHODH, DHPS, DHRS1, DHRS11,
DHRS12, DHRS13, DHRS4L2, DHRS7, DHTKD1, DHX15, DHX16, DHX30, DHX32, DHX33, DHX35, DHX37, DHX40, DHX8, DIABLO, DIAPH1, DIAPH2, DIDO1, DIMT1, DIP2A, DIP2C-AS1, DIS3, DIS3L, DISP2, DIXDC1,
DLC1, DLG4, DLGAP5, DLK1, DLK2, DLST, DLX6, DMAP1, DMKN, DMTN, DNA2, DNAAF1, DNAAF10, DNAAF19, DNAAF3, DNAAF4, DNAAF5, DNAAF8, DNAH10, DNAH11, DNAH14, DNAH2, DNAI1, DNAI7, DNAJB1,
DNAJB11, DNAJB12, DNAJB2, DNAJB4, DNAJB6, DNAJB9, DNAJC1, DNAJC10, DNAJC11, DNAJC12, DNAJC14, DNAJC16, DNAJC19, DNAJC2, DNAJC21, DNAJC24, DNAJC25, DNAJC25-GNG10, DNAJC3, DNAJC30, DNAJC5, DNAJC6, DNAL1, DNER, DNLZ,
DNM1, DNM1L, DNM2, DNMT3A, DNMT3B, DNPEP, DNPH1, DNTTIP1, DOCK4, DOCK6, DOCK8, DOHH, DOK4, DOK6, DOLK, DOLPP1, DOP1A, DOP1B, DOT1L, DPAGT1, DPCD, DPF1, DPH1, DPH2, DPH3,
DPH5, DPM2, DPP3, DPP9, DPY19L1, DPY19L3, DPY19L4, DPYSL2, DQX1, DR1, DRAM1, DRAM2, DRAP1, DRC4, DRC9, DRG2, DSP, DST, DSTYK, DTD2, DTL, DTNB, DTNBP1, DTWD1, DTWD2,
DTX4, DTYMK, DUS1L, DUS2, DUS3L, DUSP16, DUSP28, DUSP6, DUSP9, DUT, DVL2, DXO, DYM, DYNC1LI2, DYNC2H1, DYNC2I1, DYNC2I2, DYNC2LI1, DYNLL1, DYNLRB2, DYNLT2, DYNLT2B, DYNLT3, DYRK1A, DYRK4,
DZIP1, DZIP3, E2F1, E2F2, E2F3, E2F5, E2F6, E2F7, E2F8, EAF1, EAF2, EAPP, EARS2, EBAG9, EBNA1BP2, EBPL, ECD, ECE2, ECHDC1, ECI1, ECPAS, ECSIT, EDA, EDA2R, EDC3,
EDC4, EDEM1, EDEM2, EDEM3, EDF1, EEA1, EEF1AKMT2, EEF1AKMT3, EEF1AKMT4, EEF1AKMT4-ECE2, EEF1D, EEF1E1, EEF2, EEF2K, EEF2KMT, EEFSEC, EEPD1, EFCAB10, EFCAB13, EFEMP2, EFHC1, EFL1, EFNA1, EFNA3, EFNB1,
EFR3A, EFTUD2, EGR1, EHD1, EHD4, EHHADH, EHMT1, EHMT2, EI24, EIF1AX, EIF2A, EIF2AK1, EIF2AK4, EIF2B1, EIF2B3, EIF2B4, EIF2B5, EIF2D, EIF3A, EIF3B, EIF3D, EIF3G, EIF3H, EIF3I, EIF3M,
EIF4A1, EIF4A3, EIF4B, EIF4E2, EIF4EBP1, EIF4EBP2, EIF4EBP3, EIF4ENIF1, EIF4H, EIF5A, EIF5A2, EIF5B, ELAC2, ELAVL1, ELF1, ELK4, ELL, ELL3, ELMOD2, ELOA, ELOC, ELOVL1, ELOVL3, ELOVL6, ELP1,
ELP2, ELP3, ELP5, EMC1, EMC2, EMC3, EMC4, EMC7, EMC8, EMD, EME1, EME2, EMG1, EML3, EML6, EMSY, EMX1, ENDOG, ENHO, ENKD1, ENKUR, ENO1, ENO3, ENOPH1, ENOX2,
ENPP1, ENPP3, ENTPD2, ENTPD6, ENTPD7, ENTPD8, ENTREP3, ENY2, EOGT, EOLA1, EP400P1, EPB41, EPB41L2, EPB41L4B, EPC2, EPCAM, EPHA2, EPHA5, EPHB4, EPHX1, EPHX2, EPM2A, EPN1, EPOR, EPRS1,
EPS15, EPS8, EPS8L2, ERAP1, ERBIN, ERCC1, ERCC4, ERCC5, ERCC6, ERCC6L2, ERF, ERI1, ERI2, ERI3, ERICH1, ERLEC1, ERLIN1, ERLIN2, ERMARD, ERP29, ERRFI1, ERV3-1, ERVK3-1, ESCO1, ESCO2,
ESF1, ESPL1, ESPNL, ESR2, ESRP2, ESYT1, ESYT2, ESYT3, ETF1, ETFDH, ETFRF1, ETHE1, ETNK1, ETNK2, ETS2, ETV2, ETV4, ETV6, EVA1A, EVI5, EVI5L, EVL, EXD1, EXD3, EXO1,
EXO5, EXOC1, EXOC2, EXOC5, EXOG, EXOSC1, EXOSC2, EXOSC3, EXOSC5, EXOSC6, EXOSC9, EXT1, EXTL2, EYA3, EZH1, EZR, F10, F11, F7, F8, FA2H, FAABTP, FAAH, FAAP24, FABP5,
FADS1, FADS2, FAF1, FAH, FAHD1, FAM107B, FAM110A, FAM110B, FAM111B, FAM114A1, FAM114A2, FAM120C, FAM131A, FAM133B, FAM135B, FAM13A, FAM149B1, FAM162A, FAM171A2, FAM177A1, FAM187A, FAM216A, FAM219A, FAM219B, FAM222A,
FAM227B, FAM228B, FAM234A, FAM234B, FAM241A, FAM241B, FAM24B, FAM3C, FAM47E, FAM76B, FAM81A, FAM86B1, FAM86B2, FAM86C1P, FAM8A1, FAM91A1, FAN1, FANCA, FANCB, FANCC, FANCD2, FANCE, FANCI, FANCM, FANK1,
FARSA, FARSB, FASN, FASTK, FASTKD2, FASTKD4, FAT1, FAT3, FAU, FBF1, FBH1, FBL, FBLN1, FBN3, FBXL12, FBXL13, FBXL14, FBXL17, FBXL18, FBXL2, FBXL20, FBXL4, FBXL6, FBXL8, FBXL9P,
FBXO17, FBXO21, FBXO22, FBXO24, FBXO25, FBXO31, FBXO32, FBXO34, FBXO4, FBXO42, FBXO43, FBXO45, FBXO6, FBXO7, FBXO8, FBXW2, FBXW4, FBXW8, FBXW9, FCF1, FCGRT, FDXR, FEN1, FERMT1, FERRY3,
FGA, FGD4, FGF11, FGFR1, FGFR2, FGFR4, FHAD1, FHIP1B, FIBP, FILIP1L, FIRRM, FITM2, FIZ1, FKBP15, FKBP3, FKBP4, FKBP7, FKTN, FLAD1, FLNA, FLT3LG, FLYWCH2, FMNL1, FMNL2, FMNL3,
FMO5, FMR1, FNBP1, FNDC3B, FNIP1, FNIP2, FOSB, FOSL1, FOSL2, FOXA1, FOXA2, FOXJ3, FOXK1, FOXK2, FOXN3, FOXO1, FOXP1, FOXRED1, FOXRED2, FPGS, FRAT1, FRAT2, FRG1, FRMD3, FRRS1,
FRS2, FRS3, FSD1L, FSIP2, FTL, FTO, FTSJ1, FTSJ3, FUBP1, FUBP3, FUCA1, FUNDC2, FUOM, FUS, FUT8, FXN, FYN, FYRD1, FYTTD1, FZD4, FZD5, FZD9, FZR1, G2E3, G3BP1,
G3BP2, G6PC1, G6PC3, G6PD, GAA, GABARAP, GABARAPL1, GABARAPL2, GABPB1, GABRE, GAD1, GADD45B, GADD45GIP1, GAK, GALE, GALNS, GALNT2, GALNT4, GALT, GAMT, GAN, GANAB, GAPDH, GAR1, GAREM1,
GARRE1, GARS1, GART, GAS2L3, GATA2, GATAD2A, GATB, GATC, GBA1, GBA2, GBF1, GBX2, GCAT, GCC1, GCDH, GCFC2, GCH1, GCN1, GCNT2, GCSH, GDAP2, GDE1, GDF15, GDPD1, GDPGP1,
GEMIN2, GEMIN4, GEMIN5, GEMIN6, GEMIN7, GEMIN8, GET1, GET4, GFI1, GFI1B, GFM1, GFPT1, GGA2, GGA3, GGH, GGT7, GH1, GID4, GID8, GIGYF2, GIN1, GINS1, GINS2, GINS3, GIPC1,
GIPC2, GK, GK5, GLB1, GLB1L, GLCE, GLI1, GLI4, GLMP, GLOD4, GLRA1, GLRX2, GLRX3, GLS2, GLT8D2, GLTPD2, GLUD1, GLUL, GLYCTK, GLYR1, GMEB1, GMEB2, GMNN, GMPR2, GNAI2,
GNAI3, GNAQ, GNAS, GNB1, GNG4, GNL1, GNL2, GNL3, GNMT, GNPDA1, GNPNAT1, GNPTG, GOLGA1, GOLGA5, GOLGA7, GOLGA7B, GOLGA8A, GOLIM4, GOLPH3, GOLT1B, GON7, GORASP1, GORASP2, GOSR1, GOSR2,
GPAA1, GPALPP1, GPAT4, GPATCH2, GPATCH4, GPATCH8, GPCPD1, GPD1, GPER1, GPHRA, GPHRB, GPI, GPLD1, GPN3, GPNMB, GPR108, GPR158, GPR19, GPR35, GPR39, GPR6, GPRC5C, GPS1, GPS2, GPSM2,
GPSM3, GPT, GPX1, GPX4, GRAMD1C, GRAMD4, GRB2, GRB7, GRHPR, GRIA2, GRIN1, GRIN2A, GRIN3B, GRK4, GRK5, GRM1, GRM2, GRN, GRPEL2, GRWD1, GSDMD, GSK3A, GSK3B, GSKIP, GSPT1,
GSR, GSTK1, GSTO1, GSX1, GTF2A1, GTF2B, GTF2E1, GTF2F2, GTF2H2C, GTF2H3, GTF2I, GTF2IRD1, GTF3A, GTF3C3, GTF3C4, GTF3C5, GTF3C6, GTPBP4, GTSE1, GUCD1, GUCY1A2, GUF1, GUK1, GUSB, GXYLT1,
GYG1, GYS1, GZF1, H1-10, H1-4, H2AC11, H2AC21, H2AZ1, H2BC15, H2BC17, H3-3A, H3C1, H4C1, H6PD, HAAO, HABP4, HACD3, HACE1, HACL1, HAGH, HAL, HAPLN1, HARBI1, HASPIN, HAUS3,
HAUS4, HAUS5, HAUS7, HAUS8, HBS1L, HCCS, HCFC1, HCFC2, HCN3, HDAC2, HDAC3, HDAC5, HDAC6, HDDC3, HDGF, HDLBP, HEATR1, HEATR4, HEATR5A, HEBP2, HECTD2, HECTD3, HECTD4, HELB, HELQ,
HEMK2, HERC3, HERC4, HERPUD1, HERPUD2, HES1, HEXA, HEXD, HEY1, HEY2, HGD, HHATL, HIBCH, HIC1, HID1, HIF1A, HIGD2A, HILPDA, HINFP, HIP1, HIRA, HIVEP1, HJURP, HK2, HLA-C,
HLA-DMA, HLF, HM13, HMBS, HMGA1, HMGB1, HMGCL, HMGCS1, HMGN1, HMGN2, HMGN3, HMGXB3, HMGXB4, HMMR, HMOX1, HMOX2, HNF4G, HNRNPA1, HNRNPAB, HNRNPD, HNRNPDL, HNRNPF, HNRNPH1, HNRNPL, HNRNPLL,
HNRNPR, HNRNPU, HNRNPUL1, HNRNPUL2, HNRNPUL2-BSCL2, HOMER2, HOOK2, HPD, HPN, HPRT1, HPS1, HPS3, HPS4, HPS6, HRAS, HRH3, HROB, HS2ST1, HS3ST2, HS3ST3A1, HS3ST3B1, HSCB, HSD11B2, HSD17B10, HSD17B11,
HSD17B4, HSD17B6, HSD3B7, HSDL1, HSF1, HSF2BP, HSF4, HSP90AA1, HSPA14, HSPA1A, HSPA1B, HSPA1L, HSPA4, HSPA4L, HSPA9, HSPB1, HSPB9, HSPBAP1, HSPD1, HSPE1, HSPE1-MOB4, HSPG2, HSPH1, HTR1A, HTR5A,
HTR7, HTRA2, HTT, HUS1, HUWE1, HYAL3, HYKK, HYOU1, HYPK, IARS1, IBA57, ICAM1, ICAM3, ICAM5, ICE1, ICE2, ID1, ID2, IDH1, IDH3B, IDH3G, IER2, IER3, IER3IP1, IER5,
IFFO2, IFI27L1, IFIT5, IFITM2, IFNAR1, IFRD1, IFRD2, IFT140, IFT38, IFT54, IFT56, IFT57, IFT74, IFT81, IFT88, IGDCC4, IGF2BP1, IGF2BP3, IGF2R, IGFBP6, IGHMBP2, IGLV9-49, IKBIP, IKBKB, IKBKG,
IKZF3, IL10RB, IL15RA, IL17RB, IL18R1, IL1R1, IL1RAP, IL34, IL40, IL5, IL6R, IL6ST, IL7, ILF3, ILK, ILKAP, IMMP2L, IMP4, IMPA1, IMPA2, IMPACT, IMPDH1, IMPDH2, IMPG1, ING1,
ING3, ING5, INHBE, INIP, INKA2, INO80, INPP5B, INPP5K, INSR, INTS1, INTS10, INTS14, INTS15, INTS5, INTS6, INTS8, IPMK, IPO11, IPO13, IPO4, IPO7, IPO8, IPPK, IQANK1, IQCB1,
IQCH, IQCK, IQGAP2, IQGAP3, IREB2, IRF1, IRF3, IRF9, IRS1, IRX3, ISCA2, ISG15, ISG20, ISL2, ISLR2, ISM1, ISM2, ISOC2, IST1, ISY1, ITCH, ITGA7, ITGAE, ITGB1, ITGB1BP2,
ITGB4, ITIH2, ITM2C, ITPKA, ITPR1, ITPR3, ITPRID2, ITSN1, IVNS1ABP, JADE1, JAG1, JAGN1, JMJD1C, JMJD4, JMJD6, JMJD7, JOSD1, JPT2, JRK, JSRP1, JUNB, JUND, KANK1, KANK4, KANSL1L,
KARS1, KAT14, KAT2A, KAT5, KAT6A, KAT8, KATNA1, KATNAL2, KATNB1, KAZALD1, KAZN, KBTBD7, KCNAB2, KCNB1, KCNC3, KCNH1, KCNH6, KCNK12, KCNS2, KCTD11, KCTD14, KCTD15, KCTD20, KCTD5, KCTD6,
KCTD7, KCTD9, KDELR2, KDM1A, KDM2A, KDM3A, KDM3B, KDM4A, KDM4B, KDM4C, KDM5C, KDM6B, KDM7A, KDSR, KEAP1, KHDC4, KHDRBS1, KHDRBS3, KHNYN, KIAA0232, KIAA0319, KIAA0319L, KIAA0513, KIAA0586, KIAA0825,
KIAA1143, KIAA1328, KIAA1586, KIAA1671, KIAA1958, KICS2, KIDINS220, KIF13A, KIF15, KIF16B, KIF18A, KIF20A, KIF20B, KIF21B, KIF22, KIF23, KIF2A, KIF2C, KIF3A, KIF4A, KIF9, KIFC1, KIFC2, KIFC3, KITLG,
KLB, KLC1, KLF10, KLF11, KLF13, KLF15, KLF16, KLF5, KLHDC4, KLHL12, KLHL17, KLHL18, KLHL20, KLHL22, KLHL24, KLHL27, KLHL28, KLHL36, KLHL42, KLHL7, KLLN, KMT2C, KNL1, KNOP1, KNSTRN,
KPNA2, KPNA4, KPNA6, KPNB1, KRABD3, KRI1, KRIT1, KRT18, KRT8, KXD1, KYAT1, KYNU, L3MBTL1, L3MBTL3, L3MBTL4, LACTB2, LAD1, LAMA5, LAMB1, LAMC1, LAMP1, LAMP2, LAMP3, LAMTOR1, LAMTOR2,
LAMTOR3, LAMTOR4, LAMTOR5, LANCL1, LAP3, LARP1, LARP1B, LARP4, LARS2, LAS1L, LATS1, LCA5L, LCMT1, LCMT2, LDB1, LDHA, LDLR, LDLRAD3, LDLRAD4, LEFTY1, LEMD3, LENG8, LEO1, LETM1, LETMD1,
LFNG, LGALS3BP, LGALS8, LGALSL, LGR4, LGR5, LHB, LHFPL4, LHFPL5, LHPP, LHX3, LIAT1, LIG1, LIG3, LIG4, LIMA1, LIMD1, LIME1, LIMK1, LIMK2, LIMS1, LIMS2, LIN28B, LIN54, LIN9,
LINS1, LIPA, LIPC, LIPT1, LIPT2, LLPH, LMAN2, LMBR1, LMBRD2, LMCD1, LMF2, LMLN, LMNB2, LMNTD2, LMO4, LMO7, LMTK2, LNP1, LOC730098, LONP1, LONP2, LONRF1, LONRF3, LOX, LPAR6,
LPIN1, LPIN2, LPXN, LRAT, LRCH4, LRIG1, LRP1, LRP10, LRP12, LRP2BP, LRP3, LRP6, LRPPRC, LRR1, LRRC14, LRRC2, LRRC27, LRRC28, LRRC37A3, LRRC37B, LRRC46, LRRC47, LRRC49, LRRC56, LRRC59,
LRRC61, LRRC71, LRRC8A, LRRC8D, LRRFIP2, LRSAM1, LRWD1, LSG1, LSM11, LSM12, LSM14A, LSM14B, LSM2, LSM5, LSM6, LSM7, LSM8, LSR, LSS, LTAP1, LTB4R2, LTBP3, LTBR, LTO1, LTV1,
LUC7L, LUC7L3, LUZP1, LY6G5C, LYAR, LYRM1, LYRM2, LYSMD1, LYST, LZTFL1, LZTR1, LZTS2, MACO1, MACROH2A1, MAD2L1, MAD2L2, MAEA, MAFB, MAFF, MAGI1, MAGI3, MAGOH, MAGOHB, MAK, MAK16,
MAL2, MALSU1, MALT1, MAML3, MAN1A1, MAN1B1, MAN2A1, MAN2A2, MAN2B2, MAN2C1, MANEAL, MANF, MAP1LC3B, MAP2K1, MAP2K2, MAP2K3, MAP2K4, MAP2K7, MAP3K12, MAP3K13, MAP3K14, MAP3K20, MAP3K3, MAP3K7, MAP3K8,
MAP4, MAP4K5, MAPDA, MAPK1, MAPK11, MAPK14, MAPK1IP1L, MAPK3, MAPK6, MAPK8, MAPK8IP1, MAPK8IP2, MAPKAP1, MAPKAPK3, MAPKAPK5, MAPKBP1, MAPRE2, MAPRE3, MARCHF2, MARCHF4, MARCHF6, MARCHF7, MARCHF8, MARCKS, MARCKSL1,
MARK2, MARK4, MARS2, MARVELD2, MASP1, MASP2, MAST1, MAST4, MASTL, MAT1A, MAT2B, MATR3, MAU2, MAVS, MAX, MAZ, MBD1, MBD2, MBD3, MBD3L1, MBD6, MBOAT1, MBOAT7, MBTD1, MBTPS1,
MBTPS2, MC5R, MCAT, MCEE, MCF2L, MCFD2, MCL1, MCM10, MCM2, MCM3, MCM3AP, MCM4, MCM6, MCM7, MCM8, MCM9, MCMBP, MCOLN1, MCPH1, MCRIP2, MCRS1, MCU, MDH1B, MDH2, MDM4,
MDN1, MECR, MED10, MED11, MED15, MED20, MED22, MED23, MED24, MED26, MED27, MED30, MED4, MEF2A, MEGF9, MEIS1, MEIS2, MELK, MEMO1, MEN1, MEPCE, MERTK, MEST, MET, METAP1,
METAP1D, METAP2, METTL1, METTL13, METTL14, METTL15, METTL18, METTL21A, METTL23, METTL25, METTL26, METTL2A, METTL2B, METTL3, METTL4, METTL6, METTL8, METTL9, MEX3C, MEX3D, MFAP3, MFAP3L, MFF, MFGE8, MFN2,
MFSD1, MFSD11, MFSD12, MFSD8, MGA, MGAT1, MGMT, MGRN1, MGST2, MIA2, MIA3, MIB1, MICAL1, MICAL2, MICAL3, MICB, MICU1, MICU2, MIDN, MIEF1, MIEN1, MIER1, MIGA2, MIIP, MIMS1,
MINDY1, MINDY2, MINK1, MINPP1, MIOS, MIPEP, MIS12, MISFA, MISP3, MIX23, MKI67, MKLN1, MKNK2, MKRN1, MKRN2, MKS1, MLF2, MLH3, MLLT1, MLXIP, MLXIPL, MLYCD, MMACHC, MMP14, MNAT1,
MND1, MNMIP1, MNS1, MNT, MOB4, MOGAT1, MOGAT3, MON1A, MON2, MORC2, MORC3, MORN1, MOSPD2, MOV10L1, MPC1, MPDU1, MPG, MPHOSPH10, MPHOSPH6, MPI, MPV17L, MRFAP1, MRGBP, MRM1, MRM2,
MRM3, MROH1, MRPL1, MRPL10, MRPL11, MRPL12, MRPL14, MRPL15, MRPL16, MRPL17, MRPL20, MRPL21, MRPL22, MRPL24, MRPL27, MRPL3, MRPL32, MRPL33, MRPL36, MRPL37, MRPL38, MRPL39, MRPL4, MRPL40, MRPL41,
MRPL43, MRPL44, MRPL45, MRPL49, MRPL51, MRPL55, MRPL57, MRPS10, MRPS14, MRPS15, MRPS16, MRPS17, MRPS18C, MRPS2, MRPS21, MRPS23, MRPS25, MRPS26, MRPS28, MRPS31, MRPS33, MRPS34, MRPS7, MRRF, MRTFB,
MRTO4, MSH3, MSH5, MSH6, MSI2, MSL1, MSL2, MST1, MSTO1, MT1X, MTA1, MTA3, MTAP, MTCH1, MTERF1, MTERF2, MTERF3, MTERF4, MTF1, MTF2, MTFP1, MTFR2, MTG1, MTG2, MTHFD1,
MTHFD1L, MTHFD2, MTLN, MTMR10, MTMR12, MTMR2, MTNAP1, MTO1, MTPAP, MTR, MTRES1, MTTP, MTX2, MTX3, MUL1, MUS81, MVB12B, MVK, MX1, MXD1, MXD3, MXD4, MXI1, MYADM, MYBBP1A,
MYBL1, MYBL2, MYC, MYCBP, MYD88, MYDGF, MYG1, MYH10, MYL11, MYO15B, MYO18A, MYO19, MYO1A, MYO1B, MYO1C, MYO1E, MYO5B, MYO9B, MYOF, MYOM3, MZT1, N4BP2L1, NAA15, NAA20, NAA38,
NAA40, NAA60, NAA80, NAAA, NABP1, NABP2, NACA, NAF1, NAGA, NAGK, NAGLU, NAGPA, NAIF1, NALF2, NAMPT, NANS, NAP1L1, NAP1L4, NAPA, NAPB, NAPG, NARF, NARS2, NASP, NAT10,
NAT9, NBAS, NBL1, NBPF11, NBPF12, NCAPD2, NCAPD3, NCAPG, NCAPG2, NCAPH, NCAPH2, NCBP2, NCBP2AS2, NCBP3, NCDN, NCEH1, NCK1, NCKAP5L, NCOA2, NCOA3, NCOA4, NCOA5, NCOA6, NCOA7, NCOR2
